Organism: Homo sapiens
Source: SignatureDB (Staudt laboratory)

Genes (82):
ABCB4, ADAM28, ADK, AIM2, PALM2AKAP2, ARMC3, BANK1, BEND5, BIRC3, BLK, C1QTNF7, CACNA1A, CCR6, CD19, CD200, CD22, CD24, CD37, CD40, CD72, CD79A, CD79B, CDK14, CNTNAP2, CORO2B, CR2, CXCR5, EBF1, EZR, FADS3, FCER2, FCRL1, FCRL2, FCRLA, LARGE2, HIP1R, HLA-DOB, HLA-DQA1, HRK, HVCN1, ID3, IFT57, IGHG1, IL4R, KCNG1, KIAA0040, FAM30A, LARGE1, LCN6, MAP4K2, METTL8, MGC87042, MS4A1, MTSS1, NT5E, OSBPL10, P2RX5, P2RY10, PAWR, PAX5, PCDH9, PDLIM1, PKHD1L1, PLA2G4C, POU2AF1, PLPP5, QRSL1, RASGRP3, RP9, SCN3A, SEMA4B, STAG3, STAP1, SWAP70, SYCP3, SYT17, TNFRSF13C, TPD52, VPREB3, ZCCHC7, ZNF777, ZNF821

Gene list: RESTING BLOOD B CELL GNF
